# attachment of mitotic spindle microtubules to kinetochore

Organism: Danio rerio
Source: Gene Ontology annotations
Aspect: biological process
Evidence codes: IBA biological aspect of ancestor; IEA electronic annotation; ISS sequence or structural similarity

The cellular process in which spindle microtubules become physically associated with the proteins making up the kinetochore complex in mitosis.

Genes annotated directly (3):
- ndc80 (NDC80 kinetochore complex component): involved in, IEA; ISS; IBA
- nuf2 (UF2 component of NDC80 kinetochore complex): involved in, IBA
- si:ch211-161h7.4 (si:ch211-161h7.4): involved in, IBA

Genes annotated directly: involved in, ISS (4):
seh1l ska1 ska2 ska3

Further genes annotated to more specific terms (1):
- aurkb (aurora kinase B)

Identifier: GO:0051315
Synonyms: attachment of spindle microtubules to kinetochore involved in mitosis; attachment of spindle microtubules to kinetochore involved in mitotic sister chromatid segregation; attachment of spindle microtubules to mitotic chromosome
Parent terms: is a attachment of spindle microtubules to kinetochore; is a mitotic cell cycle process; part of mitotic metaphase chromosome alignment
Child terms with annotated genes: mitotic sister chromatid biorientation (2)
